Transcription factor: HSFX2 (heat shock transcription factor family, X-linked 2)
Species: Homo sapiens
Database: ChEA3 tissue library, circulatory
Content: genes co-expressed with the factor in samples of this tissue

Co-expressed genes (300):
TGM1, CTDNEP1, YBEY, FOXD4, RP11-266L9.4, RTL8A, PYGO2, PMVK, AKT1S1, DPM2, RAB11B, SORBS3, PTMS, APLP1, CALML6, RPL9P29, MANBAL, GPR137, TAF6, SCAMP3, CCDC124, CTSA, AC138028.1, ZNF580, FIZ1,
TMEM86B, RHOD, WASH7P, PSORS1C2, MSRB1, MLF2, ETV2, HSF4, EMD, CHMP4B, CAPNS1, ARAF, UBALD1, FAM86C2P, LRRC23, PTPA, SIX5, DYNLRB1, CCDC184, INO80E, LDOC1, REEP4, HCN3, RNF167, USP21,
METAP1D, VSIG10L, C6orf136, TESK1, TRAPPC1, PIGT, PRCC, BSG, SF3B4, TMUB1, KDELR1, TLE5, DUX4L34, CDK3, R3HDM4, PACSIN3, TBC1D17, UQCC6, TMPRSS6, SSBP3, PRAF2, BACC1, RING1, PRRT1, WASHC1,
MTX1, ALG3, SLC61A1, RNF26, CENPT, PSMF1, AC004057.1, ACP2, FOXP4, MOSPD3, TAF15, LRRC42, LYG1, NRSN2, SMARCD3, PRR14, UPK1A, SURF1, RALY, FASTK, PRR13, FAAP20, CAPZB, LRFN1, SLC4A2,
SRSF9P1, PALM3, SPEF1, OTUD5, OCEL1, GARIN5A, CLPTM1, JMJD8, GP1BB, OR1F1, RP13-608F4.5, SRRT, SLC25A23, MORN4, ADCK1, ATP6V0C, BNIP3P15, SLC26A10P, MRPL4, CTC-448F2.6, GSK3A, SCAMP4, FAM90A25P, ARHGAP33, HSPBP1,
ZNF488, LMF2, CNPPD1, HM13, ROGDI, DXO, STYXL1, PIP5KL1, PDAP1, MRPL12, INPP5J, SSH3, CXCR5, ARHGDIA, CDK11B, BANF1, BEST4, FAM229A, FCF1P2, RHOT2, MSH5-SAPCD1, AGPAT1, AP003419.11, PAXX, CTD-2021A8.3,
RTN2, TBC1D25, ASIC3, SHISA4, RNF187, RSPH1, STK11IP, PRR36, NUDC, SAMD1, RP4-740C4.5, PFN1, WASH3P, KPTN, ATIC, PRKCSH, GSTM4, ZNF384, KRT17P2, ATG13, SHBG, DNTTIP1, NAPA, FAM86C1P, FAM156B,
KRI1, CCDC107, DDRGK1, YIF1B, POLR3H, GLI1, RPS2P5, PCBP4, SLC2A4RG, RHBDD2, PMM1, FOXD4L1, EEFSEC, FAM50A, PPDPF, SIRT6, DAP, TEX261, PRDX5, RAB24, NOX1, RP11-392E22.9, MIEN1, DTNBP1, PAQR6,
ATP5F1D, JOSD2, IRF3, NPRL3, SRM, FAM234A, BRME1, NDUFA3P4, BCL9, PLP2, ZACN, EOLA2, TRIP10, SCAMP2, ABTB1, KCND1, GLIS2, IKBKG, STAC3, PJVK, C8G, CCDC74B, SMPD4, USF2, ASIC1,
EDF1, SLC25A39, CTSD, KLHL17, CCS, FAM174C, C1GALT1C1L, KCNQ4, PEX14, PPIL2, ABHD14B, CILP2, TMEM222, TCF7L1, TSR2, SPSB2, ALKBH6, PFDN6, RAC1, POLR2E, CHID1, SPDYE12, NENF, POLR2J, SNX11,
COASY, RIIAD1, RPL11, ASS1P2, TTC31, ANKRD13C-DT, PRDM12, RAB34, CUEDC1, FO538757.1, SLC35A4, ERI3, MEN1, RPL8, DHRS4L2, PPME1, SPNS1, ENTREP3, DECR2, HNRNPUL2, MLST8, CFAP184, ACOT7, NAA60, RTN4RL2,
NAA80, RNASEK, TFCP2, HEBP1, ABHD12, SNRNP70, TFE3, RP11-793H13.10, UCN, KRT8P12, PRR22, DROSHA, EMC9, CCDC106, QTRT1, ARF5, ANP32B, USB1, ZSWIM9, CAMK2N2, PSMC5, GGTLC5P, EPN1, ZNF833P, DRC10
